# vascular disease

Organism: Homo sapiens
Source: Alliance of Genome Resources disease annotations
Further genes annotated only to more specific terms: 1840
Evidence codes: IAGP association of genotype and phenotype; IDA direct assay; IEA electronic annotation; IEP expression pattern; IMP mutant phenotype

A cardiovascular system disease that primarily affects the blood vessels which includes the arteries, veins and capillaries that carry blood to and from the heart.

Associated genes (47):
- THBD (thrombomodulin): implicated, IDA PMID:24098750
- PECAM1 (platelet and endothelial cell adhesion molecule 1): implicated via orthology, IEA based on Pecam1 (Rno)
- PHACTR1 (phosphatase and actin regulator 1): implicated, IAGP PMID:32374345; IAGP PMID:32887874; IAGP PMID:33319763
- CDC14A (cell division cycle 14A): implicated via orthology, IEA based on CDC14 (Sce)
- IL1RN (interleukin 1 receptor antagonist): implicated, IDA PMID:22081301
- EDN2 (endothelin 2): marker, IEP PMID:11947982
- CPB2 (carboxypeptidase B2): marker, IEP PMID:14739223
- PDCD4 (programmed cell death 4): marker via orthology, IEA based on Pdcd4 (Rno)
- CDC14C (cell division cycle 14C): implicated via orthology, IEA based on CDC14 (Sce)
- MBL2 (mannose binding lectin 2): implicated, IAGP PMID:16385529
- NOS3 (nitric oxide synthase 3): implicated, IAGP PMID:10531147; IAGP PMID:11668050
- RAPGEF3 (Rap guanine nucleotide exchange factor 3): marker via orthology, IEA based on Rapgef3 (Rno)
- IQGAP1 (IQ motif containing GTPase activating protein 1): marker via orthology, IEA based on Iqgap1 (Rno)
- GLO1 (glyoxalase I): implicated, IAGP PMID:18079478
- GP1BA (glycoprotein Ib platelet subunit alpha): implicated, IAGP PMID:23611001
- MMP2 (matrix metallopeptidase 2): implicated, IDA PMID:15920147
- F3 (coagulation factor III, tissue factor): marker, IEP PMID:16038715 | implicated, IDA PMID:24402608
- APOE (apolipoprotein E): marker via orthology, IEA based on Apoe (Rno)
- CCR5 (C-C motif chemokine receptor 5): marker via orthology, IEA based on Ccr5 (Rno)
- DLL4 (delta like canonical Notch ligand 4): implicated via orthology, IEA based on Dll4 (Rno)
- HRH3 (histamine receptor H3): implicated via orthology, IEA based on Hrh3 (Rno)
- TIMP1 (TIMP metallopeptidase inhibitor 1): marker via orthology, IEA based on Timp1 (Rno)
- CPS1 (carbamoyl-phosphate synthase 1): implicated, IAGP PMID:14718356
- HLA-DQB1 (major histocompatibility complex, class II, DQ beta 1): implicated, IAGP PMID:18272668
- MMP9 (matrix metallopeptidase 9): marker, IEP PMID:16720380 | implicated via orthology, IEA based on Mmp9 (Rno)
- CDC14B (cell division cycle 14B): implicated via orthology, IEA based on CDC14 (Sce)
- GRK2 (G protein-coupled receptor kinase 2): marker via orthology, IEA based on Grk2 (Rno)
- ADIPOQ (adiponectin, C1Q and collagen domain containing): marker, IEP PMID:17893004
- SPP1 (secreted phosphoprotein 1): implicated, IDA PMID:11567232
- BTG2 (BTG anti-proliferation factor 2): marker via orthology, IEA based on Btg2 (Rno)
- MMP14 (matrix metallopeptidase 14): implicated, IDA PMID:15920147
- MIR320A (microRNA 320a): implicated via orthology, IEA based on Mir320a (Rno)
- ACE (angiotensin I converting enzyme): implicated via orthology, IEA based on Ace (Rno)
- SELL (selectin L): implicated via orthology, IEA based on Sell (Rno)
- F12 (coagulation factor XII): implicated, IDA PMID:16009717
- ID2 (inhibitor of DNA binding 2): marker via orthology, IEA based on Id2 (Rno)
- TFPI (tissue factor pathway inhibitor): marker, IEP PMID:15467899
- PROC (protein C, inactivator of coagulation factors Va and VIIIa): implicated, IAGP PMID:12067914
- MMP1 (matrix metallopeptidase 1): implicated, IDA PMID:15561045
- PROZ (protein Z, vitamin K dependent plasma glycoprotein): implicated, IDA PMID:12970515 | marker, IEP PMID:12297123
- NOX4 (NADPH oxidase 4): marker via orthology, IEA based on Nox4 (Rno)
- COL3A1 (collagen type III alpha 1 chain): implicated, IAGP PMID:2349939
- F8 (coagulation factor VIII): implicated, IDA PMID:15634269
- GSN (gelsolin): implicated, IMP PMID:31002695
- F5 (coagulation factor V): implicated, IAGP PMID:11471205; IAGP PMID:21955693
- COL4A1 (collagen type IV alpha 1 chain): implicated, IAGP
- F2 (coagulation factor II, thrombin): implicated, IAGP PMID:11471205; IAGP PMID:21955693 | marker, IEP PMID:15049384

Identifier: DOID:178
Synonyms: vascular diseases; vascular disorder; vascular tissue disease
Parent terms: is a cardiovascular system disease
Child terms with annotated genes: artery disease (1323); ischemic colitis (2); thrombosis (81); STING-associated vasculopathy with onset in infancy (1); retinal vasculopathy with cerebral leukodystrophy (1); hereditary arterial and articular multiple calcification syndrome (11); anterior ischemic optic neuropathy (10); varicocele (10); capillary disease (19); retinal vascular disease (181); hepatic vascular disease (61); ischemia (1032); peripheral vascular disease (239); scimitar syndrome (2); vascular hemostatic disease (168); cerebrovascular disease (827); vasculitis (122); vein disease (52); Embolism and Thrombosis (93); Aneurysm (126); Reperfusion Injury (230); Angiomatosis (10); Veno-Occlusive Disease (7); Vascular Tissue Neoplasms (113); Myocardial Ischemia (477); vascular skin disease (113)
